Organism: Homo sapiens
Source: miEAA, miRTarBase mature

microRNAs (4):
hsa-miR-6891-3p, hsa-miR-670-3p, hsa-miR-6072, hsa-miR-4326

microRNA set: C3orf14
